Disease: congenital disorder of glycosylation Icc
Species: Drosophila melanogaster
Database: Alliance of Genome Resources disease annotations
Description: A congenital disorder of glycosylation type I characterized by developmental delay, impaired intellectual development, and mild facial dysmorphism associated with abnormal serum transferrin isoelectic focusing consistent with a type 1 pattern that has material basis in hemizygous mutation in the MAGT1 gene on chromosome Xq21.1.
Identifier: DOID:0111839
Synonyms: CDG1CC; congenital disorder of glycosylation type 1cc; congenital disorder of glycosylation type Icc
Parent terms: is a congenital disorder of glycosylation type I; is a X-linked recessive disease
Evidence codes: IEA electronic annotation

Associated genes (1):
- Ostgamma (Oligosaccharide transferase gamma subunit): implicated via orthology, IEA based on MAGT1 (Hsa)
